neuron
Homo sapiens, Harmonizome dataset TISSUES Curated Tissue Protein Expression Evidence Scores

A grayish or reddish granular cell with specialized processes that is the fundamental functional unit of nervous tissue. (BRENDA Tissue and Enzyme Source Ontology, BTO_0000938)

Set type: tissue
Association: protein-tissue associations by integrating evidence from manual literature curation
Measurement: association by literature curation

Genes (28):
ATP2C1, CACNA1A, CDS1, CHD1L, DACH2, DCTN4, DZANK1, FCSK, KCNE5, MCM8, MID1, NOL4L, NUMB, PARD3B, RBM23, RIT2, SAV1, SLC27A3, SMC3, SNTG1, SNTG2, SUFU, TLR3, TRIM8, WNK1,
XXYLT1, ZFP64, ZNFX1
